# detection of tumor cell

Organism: Xenopus tropicalis
Source: Gene Ontology annotations
Aspect: biological process
Evidence codes: IBA biological aspect of ancestor

The series of events in which a stimulus from a tumor cell is received and converted into a molecular signal.

Genes annotated directly (1):
- crtam (cytotoxic and regulatory T cell molecule): involved in, IBA

Identifier: GO:0002355
Parent terms: is a response to tumor cell; is a detection of biotic stimulus
